Cell type: Cancer stem cell, Ovarian cortex, Ovarian Cancer
Species: Homo sapiens
Database: CellMarker 2.0
Papers: Ovarian Cancer Stem Cells: Unraveling a Germline Connection. Stem cells and development 2017 (PMID 29078734)
Tissue: Ovarian cortex
Condition: Ovarian Cancer

Marker genes (2):
- CD44 (CD44 molecule (IN blood group)): experiment (PMID 29078734)
- LGR5 (leucine rich repeat containing G protein-coupled receptor 5): experiment (PMID 29078734)
